Organism: Mus musculus
Source: miEAA, miRWalk GO mature

microRNAs (2):
mmu-miR-297a-5p mmu-miR-155-5p

microRNA set: GO0045409 negative regulation of interleukin 6 biosynthetic process
